# ZNF398 (zinc finger protein 398)

Organism: Homo sapiens
Source: ChEA3, Enrichr query co-occurrence library
Content: the 300 genes that most often appear with the factor in gene lists submitted for enrichment analysis

Co-occurring genes (298):
NCOA3 EGR1 HOOK2 LRIG1 BHLHE40 HHAT AURKB HOOK1 RNF4 SRCAP POLR1G PLPPR3 CHEK2 PKN1 PDPK1 PIK3R1 JARID2 ZNF786 POLR1B FZD9 TRIM24 CTDSP2 ZFHX3 PITRM1 FOS
TRIB1 PXDN FOXN3 LCOR MELTF GNPDA1 ZBTB44 MYC FGFR1 CHD6 ARID1B FEM1C DIDO1 TERF1 ID3 MLF2 FOXO3 FRAT2 NR3C1 EFNA2 INSIG1 BCOR SOX4 ERBB2 AGO2
SMIM29 GDF15 DNAJB6 DLEC1 ETS2 CXXC5 SIRT1 DHX15 DDR2 JADE1 SORL1 PRNP ITM2C LDLR ZMYND8 TRAF3 SGK1 SLC38A2 JUNB KMT2C ZNF282 POU2F1 CUX1 BCL11A CADPS2
ID2 SCAMP5 BPTF KLF6 JMJD1C FGD4 COLEC11 SAMHD1 ADM AFF1 MXD1 TACC2 ARHGEF7 DDIT4 UGP2 TCF7L2 CD44 FGF13 JUN FOXP1 PHC1 SLC7A5 DYRK2 NSD1 DNPEP
PIGU SOCS2 ID1 NFAT5 ARID5B TNRC6B GATD3 FKBP5 ZNF746 PTP4A3 SGK3 SPATS2L HNRNPU BCL2L11 KDM2B IGF1R TFDP2 CITED2 ZNF425 ADAM22 GTF2I SLC6A6 WEE1 TOB1 RIPK1
ABCB1 ZNF212 DNMT3B MEF2D THBS1 MRTFA EZH2 SIN3A KLHL24 DUSP12 HMGA1 PPM1B PPRC1 FZD5 RARA ENAH DHX8 GSE1 SLC1A5 CDCA7L TENT4A EPB41 CFLAR NOTCH1 CDK6
RBM33 ZBTB7A KMT2A BTG2 FEM1B HIVEP2 CHAF1A PCDH1 CUL1 CREB1 DMTF1 NFE2L3 CCND1 IRS2 SMAD3 DYRK1A RABGAP1L QSER1 PRKCSH SKIL PHLDA1 BRWD1 ZKSCAN1 SLC38A1 SERPINB8
POPDC1 SP4 PTCH1 SMARCA2 PPP1R15A EPRS1 ERRFI1 KMT2E RAB11FIP4 IRF1 CELSR1 TP53 ATOSA SOCS3 KDM5B CEBPB CISD2 VSIG2 PRDM2 FOSL2 FOXK1 IRF2BP2 NUFIP2 SYNE2 PDE4DIP
BACH2 CBL MYCN RREB1 NEDD4L DUSP5 ZNF12 NCOR2 BCL2 TXNIP ARID1A ZCCHC14 PIM2 B3GNT2 TTC9 FANCA MTMR12 DUSP6 DNMT3A PLEC PPARGC1B ZNF281 ATF3 EHMT1 MCL1
NFIA NFIB PAXIP1 HIPK2 CNKSR3 CTSC DPYSL2 DDX21 BCL6 RUNX1 BRD2 IQSEC1 SLC39A10 LHFPL3 YWHAG PCDHB16 TSC22D3 ESYT2 IFRD1 CARHSP1 RGMB CYP1B1 ZFP36L2 PMAIP1 ZNF589
IL4R NAV1 RNASE12 CDK13 ATXN1 FOXC1 SALL2 TTC39C CREBBP GABRB3 RHOU PPM1H FADS1 NUP153 SOAT2 BDH1 LONP1 NEURL1 FHIP2A ZNF317 KLF12 BCL2L1 LPCAT1 GADD45B VASH2
KIF1B PDIK1L RBM47 ABHD2 KAT6A CDC25A TNFAIP3 ADCY1 NFKBIZ DPYSL3 LFNG FZD7 JAG1 ADNP MBNL1 KLHL21 AKIRIN1 CORO1C UBE2K RAPGEF6 SQSTM1 FAM117A UBTF
